Organism: Pseudomonas aeruginosa PAO1
Source: iModulonDB, dataset precise364
Method: independent component analysis of an RNA expression compendium
Expression variance explained: 0.36%

Member genes:
- hpd (PA0865): 4-hydroxyphenylpyruvate dioxygenase [Amino acid transport and metabolism]
- aroP2 (PA0866): aromatic amino acid transporter AroP [Amino acid transport and metabolism]
- phhC (PA0870): aromatic amino acid aminotransferase [Amino acid transport and metabolism]
- phhB (PA0871): pterin-4-alpha-carbinolamine dehydratase [Coenzyme transport and metabolism]
- phhA (PA0872): phenylalanine 4-monooxygenase [Amino acid transport and metabolism]
- dhcB (PA2000): dehydrocarnitine CoA transferase subunit B [Lipid transport and metabolism]
- PA2006: major facilitator superfamily transporter [Carbohydrate transport and metabolism]
- maiA (PA2007): maleylacetoacetate isomerase [Post-translational modification, protein turnover,and chaperones]
- fahA (PA2008): fumarylacetoacetase [Secondary metabolites biosynthesis, transport, and catabolism]
- hmgA (PA2009): homogentisate 1,2-dioxygenase [Secondary metabolites biosynthesis, transport, and catabolism]
- hmgR (PA2010): transcriptional regulator [Transcription]

iModulon: PhhR iModulon
Regulator: PhhR or HmgR
Function: Phenylalanine, tyrosine and tryptophan biosynthesis
Category: Amino Acid and Nucleotide Biosynthesis
Overlap with the known regulon: precision 91%, recall 83%
